Organism: Caenorhabditis elegans
Source: Alliance of Genome Resources curated wild-type expression

Genes expressed here (3):
- egl-18 (Putative transcription factor egl-18): (Nematoda Life Stage, in situ reporter) PMID:11532911
- elt-6 (Transcription factor elt-6): (Nematoda Life Stage, in situ reporter) PMID:11532911
- ten-1 (EGF-like domain-containing protein;Teneurin-1;Tox-GHH domain-containing protein): (Nematoda Life Stage, in situ reporter) PMID:15936327

Structure: ABplappaap
embryonic cell
Identifier: WBbt:0005927
Parent terms: is a embryonic cell
